Organism: Homo sapiens
Source: Enrichr library BioPlex 2017
Set type: proteins that physically interact with the named protein or belong to its complex
Resource: http://bioplex.hms.harvard.edu/

Genes (21):
- ZFP41 (ZFP41 zinc finger protein)
- TULP3 (TUB like protein 3)
- LLGL2 (LLGL scribble cell polarity complex component 2)
- RPS2 (ribosomal protein S2)
- SRP9 (signal recognition particle 9)
- ZNF263 (zinc finger protein 263)
- IRF9 (interferon regulatory factor 9)
- TXNIP (thioredoxin interacting protein)
- ATF2 (activating transcription factor 2)
- ZNF501 (zinc finger protein 501)
- PSME3 (proteasome activator subunit 3)
- PIP4K2A (phosphatidylinositol-5-phosphate 4-kinase type 2 alpha)
- TCEANC2 (transcription elongation factor A N-terminal and central domain containing 2)
- BATF3 (basic leucine zipper ATF-like transcription factor 3)
- JPH4 (junctophilin 4)
- ARRB2 (arrestin beta 2)
- UBE2B (ubiquitin conjugating enzyme E2 B)
- JUNB (JunB proto-oncogene, AP-1 transcription factor subunit)
- KLHDC3 (kelch domain containing 3)
- ZNF692 (zinc finger protein 692)
- MAGEA4 (MAGE family member A4)

Gene list: RAD18
